# GOBP_REGULATION_OF_COLLATERAL_SPROUTING

Organism: Homo sapiens
Source: MSigDB 2026.2.Hs, GO biological process

regulation of collateral sprouting

Members (12):
- BCL11A (BCL11 transcription factor A)
- BDNF (brain derived neurotrophic factor)
- DCC (DCC netrin 1 receptor)
- EFNA5 (ephrin A5)
- EPHA7 (EPH receptor A7)
- FGF13 (fibroblast growth factor 13)
- PTPRS (protein tyrosine phosphatase receptor type S)
- RGMA (repulsive guidance molecule BMP co-receptor a)
- SEMA4D (semaphorin 4D)
- SPP1 (secreted phosphoprotein 1)
- ULK1 (unc-51 like autophagy activating kinase 1)
- ULK2 (unc-51 like autophagy activating kinase 2)

Exact source: GO:0048670
